GO term: endonucleolytic cleavage in ITS1 to separate SSU-rRNA from 5.8S rRNA and LSU-rRNA from tricistronic rRNA transcript (SSU-rRNA, 5.8S rRNA, LSU-rRNA)
Species: Caenorhabditis elegans
Database: Gene Ontology annotations
Description: Endonucleolytic cleavage between the SSU-rRNA and the 5.8S rRNA of an rRNA molecule originally produced as a tricistronic rRNA transcript that contained the Small SubUnit (SSU) rRNA, the 5.8S rRNA, and the Large SubUnit (LSU) rRNA, in that order, from 5' to 3' along the primary transcript.
Identifier: GO:0000447
Parent terms: is a endonucleolytic cleavage of tricistronic rRNA transcript (SSU-rRNA, 5.8S rRNA, LSU-rRNA); part of maturation of SSU-rRNA from tricistronic rRNA transcript (SSU-rRNA, 5.8S rRNA, LSU-rRNA); part of maturation of 5.8S rRNA from tricistronic rRNA transcript (SSU-rRNA, 5.8S rRNA, LSU-rRNA)
Aspect: biological process
Evidence codes: IBA biological aspect of ancestor

Genes annotated directly: involved in, IBA (10):
- F30A10.9 (PIN domain-containing protein)
- F54C9.9 (Protein KRI1 homolog)
- F57B10.8 (Activator of basal transcription 1)
- popl-1 (Ribonucleases P/MRP protein subunit popl-1)
- rps-21 (Small ribosomal subunit protein eS21)
- rrsr-1 (Ribosome biogenesis regulatory protein homolog)
- T02H6.1 (WD_REPEATS_REGION domain-containing protein)
- Y54E5B.2 (WD_REPEATS_REGION domain-containing protein)
- ZK1127.5 (putative RNA 3'-terminal phosphate cyclase-like protein)
- ZK792.5 (Nucleolar protein 9)
